Organism: Homo sapiens
Source: Gene Ontology annotations
Aspect: biological process
Evidence codes: IEA electronic annotation; ISS sequence or structural similarity

Genes annotated directly (3):
- HES1 (hes family bHLH transcription factor 1): involved in, IEA
- HES5 (hes family bHLH transcription factor 5): involved in, IEA
- LHX1 (LIM homeobox 1): involved in, ISS; IEA

Further genes annotated to more specific terms (1):
PAX8

GO term: comma-shaped body morphogenesis
The process in which the comma-shaped body is generated and organized. The comma-shaped body is the precursor structure to the S-shaped body that contributes to the morphogenesis of the nephron.
Identifier: GO:0072049
Parent terms: is a anatomical structure morphogenesis; part of nephron morphogenesis
Child terms with annotated genes: metanephric comma-shaped body morphogenesis (2)
